# PMC8222321-41598 2021 89451 MOESM1 ESM.docx-5-ROS Scavenging ROS1

Organism: Homo sapiens
Source: Enrichr library Rummagene kinases
Set type: gene sets mined from supplementary tables of open-access papers
Resource: https://rummagene.com/

Genes (43):
- ALOX5AP (arachidonate 5-lipoxygenase activating protein)
- APOE (apolipoprotein E)
- APOM (apolipoprotein M)
- APP (amyloid beta precursor protein)
- CAT (catalase)
- CCS (copper chaperone for superoxide dismutase)
- CD36 (CD36 molecule (CD36 blood group))
- CDKN1B (cyclin dependent kinase inhibitor 1B)
- CYGB (cytoglobin)
- GLRX (glutaredoxin)
- GPX1 (glutathione peroxidase 1)
- GPX3 (glutathione peroxidase 3)
- GSTK1 (glutathione S-transferase kappa 1)
- HBZ (hemoglobin subunit zeta)
- HP (haptoglobin)
- HPR (haptoglobin-related protein)
- LTC4S (leukotriene C4 synthase)
- MGST1 (microsomal glutathione S-transferase 1)
- MGST2 (microsomal glutathione S-transferase 2)
- MGST3 (microsomal glutathione S-transferase 3)
- MSRB2 (methionine sulfoxide reductase B2)
- MT3 (metallothionein 3)
- NQO1 (NAD(P)H quinone dehydrogenase 1)
- NXN (nucleoredoxin)
- PARK7 (Parkinsonism associated deglycase)
- PRDX1 (peroxiredoxin 1)
- PRDX3 (peroxiredoxin 3)
- PRDX4 (peroxiredoxin 4)
- PRDX6 (peroxiredoxin 6)
- PTGDS (prostaglandin D2 synthase)
- PTGS1 (prostaglandin-endoperoxide synthase 1)
- PTGS2 (prostaglandin-endoperoxide synthase 2)
- PXDN (peroxidasin)
- RGN (regucalcin)
- S100A9 (S100 calcium binding protein A9)
- SMOX (spermine oxidase)
- SNCA (synuclein alpha)
- SRXN1 (sulfiredoxin 1)
- TP53INP1 (tumor protein p53 inducible nuclear protein 1)
- TPO (thyroid peroxidase)
- TXN (thioredoxin)
- TXNRD1 (thioredoxin reductase 1)
- UBIAD1 (UbiA prenyltransferase domain containing 1)

Study: PMC8222321
